Organism: Homo sapiens
Source: Harmonizome dataset GeneRIF Biological Term Annotations
Set type: biological term
Association: gene-biological term associations from literature-supported statements describing functions of genes
Measurement: association by literature curation

Genes (295):
KCNQ2, IGL, POLH, PHLDB1, CXCL13, SNCA, TGFBR2, CERKL, MYH7, SEMA4D, P2RY1, BMP7, KIT, FOXO1, HCAR3, PML, MAPK1, KHDRBS1, ERCC1, KIF4A, MDS2, KIF2C, UGT1A1, GLRB, GRK5,
APP, CTC1, SLC2A1, CDKN1B, FGF23, DPYD, FCER2, HFE, TNFRSF11B, MAOA, JAK2, CYP2C19, H1-2, FLNB, IL6R, CYP2D6, MKI67, GRK2, TLN1, NRAS, IFNL3, AMBP, MAPRE1, KRT6A, KCNE1,
SNTA1, RAD51B, CXCL5, CXCL8, CD46, CLASP1, NPY1R, STMN2, GABRG2, KIF16B, KRT17, TP53, TNF, PLAT, TIMP1, MAPT, SCN1B, SLC6A4, KIF1A, TAX1BP1, TNFSF10, BMP4, NPM1, DST, CCL17,
HLA-B, FCGR2A, NAT2, GTF2A1, CXCL12, CD40LG, KIF15, SFTPD, HDAC6, BCL2, SDC1, IL3, FOXL2, IL4, VEGFA, MGMT, KCNQ1, HTRA2, PDHA1, CHRNA7, DDIT3, SMAD7, SCN9A, ERBB3, CCL22,
GP1BA, WT1, COL8A1, RARA, MS4A1, IL17A, EGFR, KCNQ3, BMP2, CDKN1A, CYP2E1, FN1, SERPINE1, CCND1, ALPL, C9orf72, IL24, SOX9, CDKN2A, ICAM1, GSN, TF, IL5, CKAP5, MAF,
IFNB1, KITLG, CCL2, ABCG2, APOE, PTEN, GH1, CD47, KIF18A, RRM1, ITGA2, XIAP, PIK3CA, VKORC1, IL6, NR5A1, CDH1, TPBG, DLGAP5, LACRT, REV1, CSF1R, NT5M, H1-3, OGG1,
CD40, NUMA1, RBP1, CPB2, APC, SOD1, PPP1R15A, CYP1A1, TGFB2, VRK1, RB1, TGFBR1, FOLH1, CYP21A2, MFN2, IL1B, CDK5, IL21, NME1, TAF1, CYP17A1, TGFB1, AKT1, CLASP2, ABCA4,
SLC16A4, PRKN, BMP6, PTH, MT-TI, MRE11, TYMS, BDNF, TYMP, CD55, ADRB2, OPA1, TRIO, SCN1A, RYR2, RPA1, CX3CL1, CFH, CR2, CLDN1, IFNG, GLRA1, ALDH2, NFKB1, F2,
ELL2, NUF2, DMP1, CFTR, TNFSF11, ABCB1, PLG, PRC1, DLD, PDHX, ZBTB33, NFATC4, CDA, RGS2, AURKB, NEWENTRY, APOA5, EIF2AK2, MIR146A, TUBB3, FAAH, HBEGF, SLAIN2, H1-5, DCTN1,
HAAO, OPA3, MTOR, TLR4, XRCC1, IL18, FPGS, CD59, IL15, CTNNB1, MPO, ITGAM, FCGR3A, MTUS2, GSTM1, GC, PAFAH1B1, CCL19, FDCSP, PIK3R1, KRAS, STIM1, ELN, ERBB2, ADRB1,
H1-1, NAV1, PLXNB1, PRKCD, ESR1, SKP2, BAX, DEFA1, LTBR, MMP1, ALK, SOD2, MAPK3, CYP1A2, REV3L, GNAS, RAD51, LPL, COL1A1, TGFB3, IRF6, BRAF, MAPK14, GJA1, CYP2C9,
IDO1, DEL17Q12, NPPA, PGR, IL2RA, CENPE, KRT16, CCL5, HPSE, DYNC1H1, RUNX2, RANBP2, PHLDB2, DLAT, ETV6, SCN5A, FYCO1, IGKC, CD69, B3GLCT

Gene list: plus
